# RP11-526I2.5

Organism: Homo sapiens
Source: miEAA, NPInter mature

microRNAs (4):
hsa-miR-184, hsa-miR-452-3p, hsa-miR-4676-3p, hsa-miR-892c-3p
